Organism: Homo sapiens
Source: GeneSigDB
Tissue: Leukemia
Study organism: Human
Platform: Agilent Array (custom)
Source paper: PMID 19855078, TableS2a1

Genes (14):
- ACTR1A (actin related protein 1A)
- ATRAID (all-trans retinoic acid induced differentiation factor)
- CDC20 (cell division cycle 20)
- DDX11 (DEAD/H-box helicase 11)
- LRRC23 (leucine rich repeat containing 23)
- MRPS18B (mitochondrial ribosomal protein S18B)
- RAD51 (RAD51 recombinase)
- RPP30 (ribonuclease P/MRP subunit p30)
- THBS4 (thrombospondin 4)
- TUBG2 (tubulin gamma 2)
- ZNF341 (zinc finger protein 341)
- ZNF548 (zinc finger protein 548)
- ZNF560 (zinc finger protein 560)
- ZNF655 (zinc finger protein 655)

Signature: Leukemia_Stumpel09_20genes_2A
Table S2. The top 20 of genes most significantly hypermethylated in each genetic subtype of infant ALL (acute lymphoblastic leukemia) (compared with the other subgroups) are listed in order of decreasing statistical significance  Top20 methylated in t(4;11)-positive cases: (permutation testing (global test): p-value= 0)
